Polyadenylation factors (PF)
Drosophila melanogaster, FlyBase gene groups

Identifier: FBgg0000618

Members (7):
Wdr33, su(f), Fip1, CstF64, Clp, Cpsf160, CstF50
